# BRCA2 (BRCA2 DNA repair associated)

Organism: Homo sapiens
Source: ChIP-Atlas target genes
Method: ChIP-seq peaks within 1 kb of the transcription start site, averaged over public experiments; at most 1,000 genes are listed

Genes ranked by mean peak score (1000):
SIRT4, CDON, PHRF1, DNMT1, UROS, BCCIP, PNN, PRKCI, EED, PARK7, YY1AP1, DAP3, CENPN, FBXO33, PFDN4, POR, POLG, GNB2, DOHH, ATF7-NPFF, ATF7, IQCH, AAGAB, CNOT6, MYO9B,
HAUS8, HDAC2, UQCRC2, FAM227A, CBY1, UTP18, MBTD1, BCL6, CD164, RHBDD3, EWSR1, FUS, TARDBP, HYAL2, FRAT1, CDIPT, ZNF219, PRMT1, OGA, NR6A1, ZNF300, ZDHHC5, RNASEK, PRKDC, MCM4,
ATG101, PPP5D1P, CALM3, BZW2, ANKMY2, UBE2B, CDKL3, PSIP1, FRAT2, PDXDC1, LRPPRC, SNAP29, PI4KA, MYL12A, BRAT1, ULK4, IFT52, RBBP6, NOL8, CENPP, PKNOX1, SS18, BZW1, DPP9, MGRN1,
CSNK2A1, SMC3, PIK3R3, PPM1L, PTDSS1, MTERF3, LYRM1, DCUN1D3, ANKRD13A, TCP11L2, ALDH4A1, SLC35E2A, PEX39, FOS, CDK16, CDCA7L, SRI, FKBP3, GPR108, PTCD2, MRPS27, SELENOW, TIGD5, EEF1D, ATP8A1,
UBA1, FAM156A, UCHL3, COMMD6, TAF15, ASH1L, MAOA, UFD1, CDC45, WASF2, PAXIP1, SASH1, ASAH1, MTMR14, UQCRH, LRRC41, TADA3, ARPC4-TTLL3, ARPC4, USP15, MOCS3, DPM1, FAM53C, CDC25C, FLCN,
PPP1R13L, POLR1G, ISG20, RPL19, MAT2A, DNAAF3, UIMC1, MIA2, CNOT10, VDR, PTCD3, POLR1A, DGAT2, MRPS11, MRPL46, TPBG, RPN2, MROH8, MTCH1, C21orf91, CHMP3, UQCRQ, GDF9, KCNAB2, PRDX2,
STK35, SPATA17, GPATCH2, PRPF40A, ARL6IP6, OXR1, MYL12B, CENPE, GET3, ATG16L2, FAM110A, ZBTB4, POLR2A, PPIB, UFSP2, AKIRIN1, GIPC1, DISP3, ARAF, ZFAND3, SYS1, TOX4, RAB2B, POLR1B, ROBO1,
SLC35E2B, CCT5, ATPSCKMT, ZDHHC2, RNF103-CHMP3, RMND5A, COPS5, ZNF335, TMEM219, TMEM260, DNAJC28, LIN54, SYVN1, NDST2, PRRT1, PPT2, PIP4K2B, RITA1, DDX54, PMVK, FANCI, RPL22, PRDM10, PKIA, LANCL2,
WRAP53, TP53, RAB28, RALY, TP73, ANKRD12, PRR19, PAFAH1B3, TBC1D17, AKT1S1, SOD2, FSIP1, EIF3B, DIAPH1, MIA3, MLEC, PIF1, SREK1IP1, CWC27, TTLL7, RPL35, ARPC5L, GRIPAP1, TSPAN4, POLR2L,
CSTA, LSG1, SMARCAL1, LRCH4, FBXO24, FRMD6, PTP4A2, PRCP, DDIAS, ABLIM1, CEP63, ANAPC13, SELENOH, PRR3, GNL1, LARP4, NOCT, SUCO, DUT, ABHD16A, REEP6, PCSK4, SIGMAR1, KDM4C, SETD5,
GSTO2, SRPK2, AFF1, WASF1, CDC40, MORN2, DHX57, NDUFB1, CPSF2, HDAC1, TIMM17B, PQBP1, HEXIM1, PTOV1, STEEP1, MEIS1, MBNL1, SRXN1, MLST8, MBLAC1, TREX1, WASL, PHLDB2, RMND5B, KCTD2,
ATP5PD, CALD1, DUS4L-BCAP29, DUS4L, COG5, RAVER1, PYGO2, LOC101928120, ANKRD17, INAVA, CFAP77, MRPS24, DBP, NECTIN3, PPFIA3, C19orf73, FCHSD2, EIF2AK3, CELSR3, LUC7L2, FMC1-LUC7L2, FMC1, WDR74, PCYOX1L, SMARCB1,
SLBP, TAF8, FAM86B1, ESRRG, ACOT9, TJP2, FBXW7, RTKN2, ZNF845, TACC1, HMGCR, HHIPL1, CCDC85C, ZFP14, RNFT1, FOSL1, LTBP4, ATP6V0C, RACK1, WDR5, BAG2, CFAP221, UBE2A, GPR173, SOCS5,
AKR1A1, NOLC1, CSTB, TMEM40, ZNF552, MAST4, GDF5, CEP250, RBM12, CPNE1, RNF41, HAP1, VPS45, ADSL, TENT2, PCNX4, SLC60A2, CUL2, RUSC2, SLC22A4, AKT2, DNAJC14, HIGD2B, BBS4, FAM43A,
STRIP2, TMEM256, TOGARAM1, KLHL28, TYMSOS, TYMS, NUCKS1, SPIN1, TPX2, ST7, TIMM9, KIAA0586, CFAP418, FLOT1, TUBE1, FAM229B, BCL9, SMC1A, RIBC1, HNRNPUL1, CEP55, AP3S1, TTI1, RPRD1B, PPAT,
PAICS, MXI1, THOC6, HCFC1R1, FBLN2, UBE2D3, BBLN, SMARCD2, TMEM198, CHPF, MICOS10-NBL1, MICOS10, PHKA2, CDT1, SPRY4, PTGER4, INO80C, MICB, R3HCC1L, LSR, SLC19A2, PLEKHG5, DNASE2, DZIP3, CIP2A,
ITSN1, CRYZL1, ATG7, NPAS4, EXOSC6, LPAR5, POLG2, SYN1, FDXACB1, CFAP68, SLC41A3, CPE, GALT, GATAD2A, CHST11, DIPK1A, FAM133B, DCAF1, ZNF564, SPA17, SIAE, RARG, RPS6KC1, SLC35A1, ERCC5,
FUZ, PPP6R1, PDIK1L, CCDC85B, PRKAB2, CHD1L, BORCS6, PURA, SCAMP3, SEPTIN11, H2BC4, DZIP1L, COTL1, PMM1, FOSL2, PRKRIP1, SRGAP3, STAT2, GPAT4, EIF1, SEPTIN6, ARMC9, PLS1, RBM23, PRLR,
SIX2, CCNB3, SAPCD1, ZNF609, DAXX, ZC3H10, CDH3, CAPN6, TSEN34, SCRIB, RPS6, WDR36, ZNF513, RAB3A, LYRM4, FARS2, UBP1, CPEB3, ZNF2, ZNF765-ZNF761, ZNF765, POLDIP3, CTNNBIP1, MADD, DOT1L,
OXNAD1, IRF2BP1, DPH3, MAP3K9, BTBD8, WWOX, NDC80, METTL4, NBPF1, NBPF3, ZNF639, C12orf57, POC1A, H4C11, ATP5MG, EID1, ATP6V1C1, WDR5B, HAPSTR1, KANSL3, SRPK1, ELL, DCPS, KTN1, ACP6,
WDR73, NBDY, AMOTL2, CALCOCO1, ARAP1, TCF4, WBP4, ELF1, NDUFB2, GABARAPL1, TOB1, CLN8, OPA1, PAN2, ALDH3B1, TCAIM, SLC6A15, CCDC15, PNPLA6, NAB1, DUSP7, DBT, PMF1-BGLAP, PMF1, ROBO4,
GALNT10, PMS1, ORMDL1, HACD2, ZMAT5, UQCR10, DDAH2, FBXL14, SYCE2, TRAPPC3, MAP7D1, FUT8, OGG1, GSTA4, TMOD3, PER2, UBR2, KRABD2, C11orf24, PON2, BCAS3, SCO1, ADPRM, WDR4, NBPF11,
NRAS, FAM20B, VPS37C, HGSNAT, ZNF703, ADGRF5, ERCC6L2, ATP6V1H, ZNF410, CUL4B, MSX1, NUF2, MNT, FOXJ3, HERC4, TMEM265, EEF1A1, YJU2, INTS10, SP1, NFXL1, MEAK7, DUSP23, PLXNA2, PACSIN2,
ELK1, DDX11, DVL2, PFN1, TTI2, SYT7, STN1, ZNF277, VCF1, DOCK4, MTNAP1, TRIM37, FCRLA, NDUFB8, RFX5, PICALM, H2AC6, ELP3, FAM24B, ARHGAP42, SNRPD2, QPCTL, NPAT, ATM, TYW2,
TMBIM1, ZNF600, SPRED2, RPS27, C10orf143, MIB1, SUGT1, GALNT4, CKMT1B, HSPA1L, HSPA1A, RUSC1, CD68, FAM222B, CKMT1A, PLEKHG2, KDSR, SLC25A28, MYL6, CHID1, FAM161B, COQ6, PCMT1, ITFG2, TRIQK,
GABPB2, ARL2, ZNF761, SLC41A2, BCL2L12, MYG1, BLNK, IFIH1, GCA, RABEPK, BNIP1, CFAP298-TCP10L, CFAP298, YPEL4, CREBRF, CBLL1, MBOAT7, STARD3NL, OSBP, H2BC5, GLI3, COX18, RAB14, MTAP, GSN,
CHAMP1, THRAP3, TRAK1, RBFOX2, ZNF658, IBA57, MRE11, ANKRD49, CFAP36, ARHGAP27, KDM6B, IQSEC3, GGPS1, ARID4B, UFL1, EHMT1, TBC1D23, GTF3C2, ANP32E, KLLN, ARID4A, TTC33, ZNF865, TAX1BP1, STX16,
PPFIBP1, MITD1, JAKMIP3, GRAMD2A, BAG6, H4C2, DEDD2, PBLD, HNRNPH3, UPP1, TPRKB, SHOC2, BBIP1, PPP1R3F, CHD8, E2F6, DLGAP5, TRIP6, ALKBH5, PTPRE, NF1, CHCHD1, MEMO1, CXXC5, GNAS,
STT3B, SREK1, PLEKHG6, H3C13, H2BC18, TSPAN31, SF3B6, FAM228B, CATSPERG, SLC25A19, EEF2KMT, CHMP4A, FAM185A, MAT1A, GPATCH4, TEX9, RFX7, H4C4, ETV6, MTPN, LUZP6, H4C15, H4C14, CCSAP, PIK3CB,
TSLP, CDC7, CRYL1, TBX3, BUD13, OTUB1, DTD2, IRF3, PRRC2A, MAP3K7CL, CASZ1, QRICH1, CIAO2B, CES2, CDV3, AK2, TST, MPST, MAZ, CHD6, LGMN, H4C5, TP53I3, B3GALT4, H4C8,
SRSF7, H4C3, LEMD3, RNPS1, MPND, TMEM131, EEF2K, WDR44, STAT6, MLF2, TOP2A, SLC25A45, ZZEF1, CYB5D2, RGL1, GEMIN2, CAPS2, ARPC5, ZNF383, ZNF33A, SPATA6L, PLPP6, EBAG9, TMEM170A, MECOM,
CCAR2, FAM162A, XXYLT1, H4C12, PARP2, INKA2, VAMP5, PTK6, SRSF1, GRPEL2, TMEM242, KRT18, CALR3, C19orf44, TPM3, SS18L1, SRRT, PSMA7, CWF19L2, SPATA24, ZDHHC9, UCN2, LRRC47, H1-2, ENDOV,
B4GALT4, HTR5A, ZNF41, SMAGP, SIDT2, SGK3, PPM1D, METTL1, EEF1AKMT3, UBB, DNAJC5, ATP5MC2, TRIP4, SESN1, MTMR4, CEP57L1, HINT2, RPS6KA4, PLK3, RPL39, RNF225, MAP1LC3C, GCAT, SACK1E, SAC3D1,
MPV17, EPG5, RUBCN, FYTTD1, PPOX, NDUFA9, AKAP3, RBBP5, SPART, NUDT4B, TSFM, TXNDC17, RBPJ, MTO1, KIAA0753, DRAM1, TPM1, MRPL53, ASPM, ZBTB12, RAB10, PABPN1, IDI1, ARIH1, TMEM87A,
SLC12A2, SGO2, GANC, CUL7, PSMA6, BLTP2, TAP1, PSMB9, ZNF823, CDK13, SLC39A13, MPHOSPH10, MCEE, C18orf32, APH1A, IL6ST, HSPA1B, ELOVL1, OPA3, TTC9C, HNRNPUL2, GLCCI1, CSNK1A1, SLC38A9, NUMA1,
LRTOMT, EIF2AK4, ZNF446, TAF6, CNPY4, TM9SF2, IFT27, VWA7, SSB, WDR11, TMEM230, H3C15, H3C14, H2AC19, H2AC18, ZBTB45, NDE1, MARF1, FRMD5, FRA10AC1, CDK19, VCPIP1, C8orf44-SGK3, AKAP1, SARS1,
TYSND1, RTN4, AHCYL2, GSE1, ARFGAP2, RBBP8NL, PPP6R3, PNISR, MSL2, IFI16, SNUPN, POLR2J3, POP7, POLR3B, PHF1, BORCS7, ATF6, ABCC10, RAI14, POFUT4, CLPTM1, ZNF428, THG1L, TFAM, RAP2C,
OGT, NDUFV3, CHMP2A, TRIM23, TRAPPC13, SHLD3, TNC, DMAP1, SOD1, SLITRK5, POFUT3, GNAL, CCDC167, WBP1L, WASHC2A, MBNL3, H2BC11, H2AC11, IFT46, SF3A3, FITM2, SECISBP2, SCAF1, PAFAH2, EIF4A1,
ZFTA, VPS26C, DCT, MRPL24, ITPRIPL2, PIKFYVE, MED23, HSPBP1, ELAPOR2, CENPA, TOMM6, TIAL1, MAF, PCBP2, ACAT2, SEC23B, HHAT, PPP5C, TMT1B, MAPK7, B9D1, ATAD5, PHF11, MSH4, AUNIP,
TMEM248, ESR2, CEP350, TUT7, IBTK, KAT5, ARRB2, OS9, PRMT2, CYTH2, VEZF1, POGZ, ARMH3, ZZZ3, PPP1R11, EGFLAM, PSMA1, PARD6A, MEIS2, CCT2, ACD, ARL17B, ARL17A, SUMF2, SEC16B
